# progressive osseous heteroplasia

Organism: Homo sapiens
Source: Rat Genome Database disease ontology annotations
Evidence codes: EXP inferred from experiment; IAGP association of genotype and phenotype; IEP expression pattern

A syndrome characterized by infantile onset of dermal ossification followed by progressive bone formation in skeletal muscle and deep fascia that has material basis in heterozygous loss of function mutation in the Gs-alpha isoform of the GNAS gene on chromosome 20q13.32.

Genes annotated directly (6):
- CTNNB1 (catenin beta 1): IEP PMID:18422975
- SPARC (secreted protein acidic and cysteine rich): IEP PMID:18422975
- BGLAP (bone gamma-carboxyglutamate protein): IEP PMID:18422975
- GNAS (GNAS complex locus): EXP from CTD; IAGP from ClinVar; IAGP from OMIM; 4 more
- SPP1 (secreted phosphoprotein 1): IEP PMID:18422975
- BMP4 (bone morphogenetic protein 4): IEP PMID:18422975

Identifier: DOID:0111535
Synonyms: cutaneous ossification; ectopic ossification familial type; familial ectopic ossification; osteodermia; osteoma cutis; osteosis cutis
Parent terms: is a autosomal dominant disease; is a syndrome; is a Metabolic Bone Diseases; is a Heterotopic Ossification; is a Genetic Skin Diseases
